# GO0015870 acetylcholine transport

Organism: Mus musculus
Source: miEAA, miRWalk GO mature

microRNAs (4):
mmu-miR-322-5p, mmu-miR-16-5p, mmu-miR-195a-5p, mmu-miR-15b-5p
